# Decreased circulating citrulline concentration

Organism: Homo sapiens
Source: Human Phenotype Ontology gene annotations

The concentration of citrulline in the blood circulation is below the lower limit of normal.

Genes with this phenotype in their diseases (19):
- MT-ND5 (mitochondrially encoded NADH dehydrogenase 5): Mitochondrial DNA-associated Leigh syndrome (ORPHA:255210, very rare)
- MT-ND1 (mitochondrially encoded NADH dehydrogenase 1): Mitochondrial DNA-associated Leigh syndrome (ORPHA:255210, very rare)
- CA5A (carbonic anhydrase 5A): hyperammonemic encephalopathy due to carbonic anhydrase VA deficiency (OMIM:615751, 1/3)
- PCK1 (phosphoenolpyruvate carboxykinase 1): phosphoenolpyruvate carboxykinase deficiency, cytosolic (OMIM:261680)
- ALDH18A1 (aldehyde dehydrogenase 18 family member A1): ALDH18A1-related de Barsy syndrome (OMIM:219150, 2/2)
- MT-TK (mitochondrially encoded tRNA lysine): Mitochondrial DNA-associated Leigh syndrome (ORPHA:255210, very rare)
- NAGS (N-acetylglutamate synthase): hyperammonemia due to N-acetylglutamate synthase deficiency (OMIM:237310, 2/3)
- MT-TL1 (mitochondrially encoded tRNA leucine 1 (UUA/G)): Mitochondrial DNA-associated Leigh syndrome (ORPHA:255210, very rare)
- MT-ATP6 (mitochondrially encoded ATP synthase 6): Mitochondrial DNA-associated Leigh syndrome (ORPHA:255210, very rare)
- MRM2 (mitochondrial rRNA methyltransferase 2): mitochondrial DNA depletion syndrome 17 (OMIM:618567, 1/1)
- MT-ND3 (mitochondrially encoded NADH dehydrogenase 3): Mitochondrial DNA-associated Leigh syndrome (ORPHA:255210, very rare)
- ATP5F1A (ATP synthase F1 subunit alpha): mitochondrial complex V (ATP synthase) deficiency, nuclear type 4A (OMIM:620358, 2/3)
- MT-ND6 (mitochondrially encoded NADH dehydrogenase 6): Mitochondrial DNA-associated Leigh syndrome (ORPHA:255210, very rare)
- MT-TV (mitochondrially encoded tRNA valine): Mitochondrial DNA-associated Leigh syndrome (ORPHA:255210, very rare)
- MT-TW (mitochondrially encoded tRNA tryptophan): Mitochondrial DNA-associated Leigh syndrome (ORPHA:255210, very rare)
- CPS1 (carbamoyl-phosphate synthase 1): carbamoyl phosphate synthetase I deficiency disease (OMIM:237300)
- OTC (ornithine transcarbamylase): Ornithine transcarbamylase deficiency (ORPHA:664, frequent); ornithine carbamoyltransferase deficiency (OMIM:311250, 30/63)
- MT-ND4 (mitochondrially encoded NADH dehydrogenase 4): Mitochondrial DNA-associated Leigh syndrome (ORPHA:255210, very rare)
- MT-ND2 (mitochondrially encoded NADH dehydrogenase 2): Mitochondrial DNA-associated Leigh syndrome (ORPHA:255210, very rare)

Identifier: HP:0003572
Synonyms: Decreased citrulline concentration; Decreased citrulline level; Decreased citrulline level in blood; Reduced citrulline concentration; Reduced citrulline level; Reduced citrulline level in blood
Parent terms: is a Abnormal circulating citrulline concentration
